Organism: Candida tropicalis MYA-3404
Source: Gene Ontology annotations
Aspect: biological process
Evidence codes: IEA electronic annotation

Genes annotated directly: acts upstream of or within, IEA (6):
- CAG1 (guanine nucleotide-binding protein subunit alpha)
- ENG1 (endo-1,3(4)-beta-glucanase)
- GPA2 (guanine nucleotide-binding protein subunit alpha)
- TPK1 (cAMP-dependent protein kinase catalytic subunit TPK1)
- TPK2 (cAMP-dependent protein kinase catalytic subunit)
- XOG1 (glucan 1,3-beta-glucosidase)

GO term: fungal-type cell wall (1->3)-beta-D-glucan metabolic process
The chemical reactions and pathways involving (1->3)-beta-D-glucans, compounds composed of glucose residues linked by (1->3)-beta-D-glucosidic bonds, found in the walls of fungi.
Identifier: GO:0071969
Synonyms: fungal-type cell wall 1,3-beta-D-glucan metabolic process; fungal-type cell wall 1,3-beta-glucan metabolism; fungal-type cell wall beta-1,3 glucan metabolic process; fungal-type cell wall beta-1,3 glucan metabolism
Parent terms: is a cell wall (1->3)-beta-D-glucan metabolic process; is a fungal-type cell wall beta-glucan metabolic process
